epiboly involved in gastrulation with mouth forming second (GO:0055113)
Homo sapiens, miEAA, GO Annotations indirect mature

microRNAs (5):
hsa-miR-16-5p, hsa-miR-193b-3p, hsa-miR-26b-5p, hsa-miR-484, hsa-miR-615-3p
